Organism: Rattus norvegicus
Source: Gene Ontology annotations
Aspect: biological process
Evidence codes: IEA electronic annotation; ISO sequence orthology; ISS sequence or structural similarity

Genes annotated directly (4):
- Laptm4b (lysosomal protein transmembrane 4 beta): involved in, ISS; ISO
- Mgat3 (beta-1,4-mannosyl-glycoprotein 4-beta-N-acetylglucosaminyltransferase): acts upstream of or within, ISS; ISO
- Usp8 (ubiquitin specific peptidase 8): involved in, IEA; ISO
- Vps35 (VPS35 retromer complex component): involved in, IEA; ISO

GO term: negative regulation of lysosomal protein catabolic process
Any process that stops, prevents or reduces the frequency, rate or extent of lysosomal protein catabolic process.
Identifier: GO:1905166
Synonyms: down regulation of cellular protein breakdown in lysosome; down regulation of cellular protein catabolic process in lysosome; down regulation of cellular protein catabolism in lysosome; down regulation of cellular protein degradation in lysosome; down regulation of lysosomal protein catabolic process; down regulation of lysosomal protein catabolism
Parent terms: is a negative regulation of protein catabolic process in the vacuole; is a regulation of lysosomal protein catabolic process
Regulates: negatively regulates lysosomal protein catabolic process
